Organism: Drosophila melanogaster
Source: FlyBase phenotype annotations (phenotypic class, or the anatomical structure affected)

Genes whose perturbation gives this phenotype (1):
- ALiX (ALG-2 interacting protein X): ALiX<f03094> PMID:31607533

Phenotype: Flemming body
